Compounds and their targets, Probes & Drugs
Organism: Homo sapiens

PYROVALERONE: SLC6A4 (cellular pActivity 5.49); SLC6A2 (cellular pActivity 7.13); SLC6A3 (inhibitor; drug target)
PD047961: SLC6A4 (cellular pActivity 5.5); SLC6A2 (cellular pActivity 6.1); SLC6A3 (cellular pActivity 6.52)
MTSET (chloride): SLC6A4 (cellular pActivity 5.5); SRTB (inhibitor; covalent)
PD093227: SLC6A4 (cellular pActivity 5.52); SLC6A2 (cellular pActivity 5.96); SLC6A3 (cellular pActivity 7.22)
PD177695: SLC6A4 (cellular pActivity 5.54); SLC6A3 (cellular pActivity 6.25); SLC6A2 (cellular pActivity 6.46)
PD179603: SLC6A4 (cellular pActivity 5.56)
PD093251: SLC6A4 (cellular pActivity 5.56); SLC6A2 (cellular pActivity 6.7); SLC6A3 (cellular pActivity 7.19)
PD130665: SLC6A4 (cellular pActivity 5.62); SLC6A2 (cellular pActivity 7.17); SLC6A3 (cellular pActivity 8.04)
PD089670: SLC6A4 (cellular pActivity 5.66)
PD093241: SLC6A4 (cellular pActivity 5.68); SLC6A2 (cellular pActivity 7.39); SLC6A3 (cellular pActivity 7.74)
PD217895: SLC6A4 (cellular pActivity 5.72)
PD093259: SLC6A4 (cellular pActivity 5.72); SLC6A3 (cellular pActivity 6.77); SLC6A2 (cellular pActivity 6.44)
PD093215: SLC6A4 (cellular pActivity 5.74); SLC6A2 (cellular pActivity 5.65); SLC6A3 (cellular pActivity 6.84)
PD179017: SLC6A4 (cellular pActivity 5.78); SLC6A3 (cellular pActivity 6.27); SLC6A2 (cellular pActivity 5.93)
PD091814: SLC6A4 (cellular pActivity 5.82); SLC6A2 (cellular pActivity 6.14)
PD093257: SLC6A4 (cellular pActivity 5.82); SLC6A3 (cellular pActivity 7.28); SLC6A2 (cellular pActivity 6.1)
PD093213: SLC6A4 (cellular pActivity 5.84); SLC6A2 (cellular pActivity 6.86); SLC6A3 (cellular pActivity 7.62)
PD093206: SLC6A4 (cellular pActivity 5.88); SLC6A2 (cellular pActivity 7.28); SLC6A3 (biochemical pActivity 8.28; cellular pActivity 7.34)
PD093209: SLC6A4 (cellular pActivity 5.92); SLC6A2 (cellular pActivity 7.54); SLC6A3 (cellular pActivity 7.89)
PD130991: SLC6A4 (cellular pActivity 6.03); SLC6A2 (cellular pActivity 6.74); SLC6A3 (cellular pActivity 7.35)
PD190407: SLC6A4 (cellular pActivity 6.05); ADRB3 (cellular pActivity 8.43)
PD090905: SLC6A4 (cellular pActivity 6.08); HTR1A (cellular pActivity 7.65)
PD180612: SLC6A4 (cellular pActivity 6.21)
PD093207: SLC6A4 (cellular pActivity 6.3); SLC6A2 (cellular pActivity 7.8); SLC6A3 (cellular pActivity 7.86)
PD181589: SLC6A4 (cellular pActivity 6.37); SLC6A3 (cellular pActivity 5.78); SLC6A2 (cellular pActivity 6.94)
PD179647: SLC6A4 (cellular pActivity 6.5); SLC6A3 (cellular pActivity 5.5); SLC6A2 (cellular pActivity 7.8)
PD178793: SLC6A4 (cellular pActivity 6.64)
PD180834: SLC6A4 (cellular pActivity 6.68)
PD180341: SLC6A4 (cellular pActivity 6.73); SLC6A3 (cellular pActivity 5.84); SLC6A2 (cellular pActivity 6.58)
PD091845: SLC6A4 (cellular pActivity 6.94); SLC6A3 (cellular pActivity 5.8); SLC6A2 (cellular pActivity 7.12)
PD178818: SLC6A4 (cellular pActivity 7.06)
PD180020: SLC6A4 (cellular pActivity 7.19); SLC6A3 (cellular pActivity 5.7); SLC6A2 (cellular pActivity 6.26)
CLOVOXAMINE: SLC6A4 (cellular pActivity 7.21)
PD181578: SLC6A4 (cellular pActivity 7.22)
PD046469: SLC6A4 (cellular pActivity 7.41); SLC6A3 (cellular pActivity 7.55); SLC6A2 (cellular pActivity 7.4)
PD178794: SLC6A4 (cellular pActivity 7.42)
PD178810: SLC6A4 (cellular pActivity 7.6); SLC6A2 (cellular pActivity 6.89)
PD178766: SLC6A4 (cellular pActivity 7.64)
PD178817: SLC6A4 (cellular pActivity 7.77)
PD178806: SLC6A4 (cellular pActivity 7.8); SLC6A2 (cellular pActivity 7.14)
